Gene list: LYMPHATIC SYSTEM CANCER
Species: Homo sapiens
Database: Enrichr library Jensen DISEASES Curated 2025
Set type: genes associated with a disease
Resource: http://diseases.jensenlab.org/

Genes (9):
CXCR4, ACTB, SAA1, KRT14, KRT1, ACTG1, MYD88, KRT5, SAA2
